Organism: Mus musculus
Source: NCI-Nature Pathway Interaction Database, Enrichment Map gene sets
Note: members projected from human orthologs

Genes (18):
Dvl3, Gsk3a, Wnt3a, Axin2, Axin1, Btrc, Lrp6, Csnk1d, Dvl2, Csnk1e, Gsk3b, Skp1, Cul1, Ctnnb1, Dvl1, Fzd5, Csnk1a1, Apc

Pathway: Degradation of beta catenin
